PMC11361847-ijsc-17-3-253.nxml-Table_2-MODY_HNF4A
Homo sapiens, Harmonizome dataset Rummagene Transcription Factor Associations 2026

Study: PMC11361847
Set type: transcription factor
Association: gene-transcription factor associations from automated text-mining of biomedical literature
Measurement: association by text-mining

Genes (13):
APPL1, BLK, CEL, GCK, HNF1A, HNF1B, HNF4A, INS, KCNJ11, KLF11, NEUROD1, PAX4, PDX1
